Organism: Sus scrofa
Source: Gene Ontology annotations
Aspect: molecular function
Evidence codes: IEA electronic annotation

Genes annotated directly (1):
- HPGD: enables, IEA

GO term: 15-hydroxyprostaglandin dehydrogenase (NAD+) activity
Catalysis of the reaction: (5Z,13E)-(15S)-11-alpha,15-dihydroxy-9-oxoprost-13-enoate + NAD+ = (5Z,13E)-11-alpha-hydroxy-9,15-dioxoprost-13-enoate + NADH + H+.
Identifier: GO:0016404
Parent terms: is a oxidoreductase activity, acting on the CH-OH group of donors, NAD or NADP as acceptor
